# Bestrophins (BEST)

Organism: Drosophila melanogaster
Source: FlyBase gene groups

Members (4):
Best1, Best2, Best3, Best4

Identifier: FBgg0000269
Parent terms: subgroup of Calcium-activated chloride channel subunits (CACC)
